# thalidomide

Organism: Homo sapiens
Source: DSigDB
Evidence: approved drug, PubChem bioassay activity

Targets (6):
- GNAO1 (G protein subunit alpha o1)
- ABCB1 (ATP binding cassette subfamily B member 1)
- RGS4 (regulator of G protein signaling 4)
- CFTR (CF transmembrane conductance regulator)
- RGS8 (regulator of G protein signaling 8)
- RGS7 (regulator of G protein signaling 7)
